# TRERF1 (transcriptional regulating factor 1)

Organism: Homo sapiens
Source: TFLink, small-scale evidence

Targets (7):
- LILRB1 (leukocyte immunoglobulin like receptor B1): inferred by curator [TRRUST]; PMID 29087512, 18652845
- LILRB2 (leukocyte immunoglobulin like receptor B2): inferred by curator [TRRUST]; PMID 29087512, 18652845
- CD80 (CD80 molecule): inferred by curator [TRRUST]; PMID 29087512, 18652845
- CD86 (CD86 molecule): inferred by curator [TRRUST]; PMID 29087512, 18652845
- CD40 (CD40 molecule): inferred by curator [TRRUST]; PMID 29087512, 18652845
- LILRB4 (leukocyte immunoglobulin like receptor B4): inferred by curator [TRRUST]; PMID 29087512, 18652845
- CCR7 (C-C motif chemokine receptor 7): inferred by curator [TRRUST]; PMID 17006331, 29087512
